Disease: normocytic anemia
Species: Rattus norvegicus
Database: Rat Genome Database disease ontology annotations
Description: An anemia that is characterized by circulating red blood cells that are the same size and have a normal red color and a mean corpuscular volume (MCV) between 80 and 100 fL.
Identifier: DOID:720
Synonyms: Normocytic normochromic anemia
Parent terms: is a anemia
Child terms with annotated genes: aplastic anemia (139); hemolytic anemia (272)
Further genes annotated only to more specific terms: 380
Evidence codes: ISO sequence orthology

Genes annotated directly (9):
- Camk2d (calcium/calmodulin-dependent protein kinase II delta): ISO from ClinVar PMID:25741868
- Dnajc21 (DnaJ heat shock protein family (Hsp40) member C21): ISO from ClinVar PMID:25741868
- Dock8 (dedicator of cytokinesis 8): ISO from ClinVar PMID:25167861
- F10 (coagulation factor X): ISO from ClinVar PMID:12028042
- G6pd (glucose-6-phosphate dehydrogenase): ISO from ClinVar PMID:10571945
- Hepacam (hepatic and glial cell adhesion molecule): ISO from ClinVar PMID:25741868
- Nt5c3a (5'-nucleotidase, cytosolic IIIA): ISO from ClinVar PMID:25741868
- Scn5a (sodium voltage-gated channel alpha subunit 5): ISO from ClinVar PMID:17905336
- Tert (telomerase reverse transcriptase): ISO from ClinVar PMID:17785587
